Salmonella enterica subsp. enterica serovar Typhimurium str. D23580: curated Gene Ontology annotations
Source: UniProt-GOA
Evidence codes: ISS sequence or structural similarity

extracellular region (cellular component, GO:0005576)
- sopA (E3 ubiquitin-protein ligase SopA): located in, ISS

ubiquitin-protein transferase activity (molecular function, GO:0004842)
- sopA: enables, ISS

protein ubiquitination (biological process, GO:0016567)
- sopA: involved in, ISS
